Amphetamine-Related Disorders
Homo sapiens, Comparative Toxicogenomics Database

Identifier: MESH:D019969

Marker or mechanism genes (74):
- ACHE (acetylcholinesterase (Yt blood group)): PMID 16470869
- ACSL6 (acyl-CoA synthetase long chain family member 6): PMID 18316681
- ADORA2A (adenosine A2a receptor): PMID 20799992
- AK5 (adenylate kinase 5): PMID 18316681
- AKT1 (AKT serine/threonine kinase 1): PMID 15982448
- AOAH (acyloxyacyl hydrolase): PMID 18316681
- ARRB2 (arrestin beta 2): PMID 17233643
- ASTN2 (astrotactin 2): PMID 18316681
- BDNF (brain derived neurotrophic factor): PMID 20736000
- CCHCR1 (coiled-coil alpha-helical rod protein 1): PMID 18316681
- CD55 (CD55 molecule (Cromer blood group)): PMID 18316681
- CDH13 (cadherin 13): PMID 18316681
- CENPCP1 (centromere protein C pseudogene 1): PMID 18316681
- COL28A1 (collagen type XXVIII alpha 1 chain): PMID 18316681
- COMT (catechol-O-methyltransferase): PMID 15274053
- CSMD1 (CUB and Sushi multiple domains 1): PMID 18316681
- CUBN (cubilin): PMID 18316681
- CYP2D6 (cytochrome P450 family 2 subfamily D member 6 (gene/pseudogene)): PMID 18280655
- DCSTAMP (dendrocyte expressed seven transmembrane protein): PMID 18316681
- DRD1 (dopamine receptor D1): PMID 18363855, 19444617
- DRD2 (dopamine receptor D2): PMID 18363855, 18555060, 19940168
- DRD3 (dopamine receptor D3): PMID 19940168
- DRD4 (dopamine receptor D4): PMID 15274053
- EPHX1 (epoxide hydrolase 1): PMID 19598248
- FHIT (fragile histidine triad diadenosine triphosphatase): PMID 18316681
- FKBP15 (FKBP prolyl isomerase family member 15): PMID 18316681
- FOS (Fos proto-oncogene, AP-1 transcription factor subunit): PMID 19689456
- GABRG2 (gamma-aminobutyric acid type A receptor subunit gamma2): PMID 15772696
- GDNF (glial cell derived neurotrophic factor): PMID 17356005
- GRM2 (glutamate metabotropic receptor 2): PMID 20211215
- GSTM1 (glutathione S-transferase mu 1): PMID 19254865
- GSTP1 (glutathione S-transferase pi 1): PMID 15729709
- GSTT1 (glutathione S-transferase theta 1): PMID 18186040, 19254865
- HS3ST4 (heparan sulfate-glucosamine 3-sulfotransferase 4): PMID 18316681
- HTR3A (5-hydroxytryptamine receptor 3A): PMID 19689456
- HTR6 (5-hydroxytryptamine receptor 6): PMID 20705401
- LARGE1 (LARGE xylosyl- and glucuronyltransferase 1): PMID 18316681
- LINGO2 (leucine rich repeat and Ig domain containing 2): PMID 18316681
- MAP2K5 (mitogen-activated protein kinase kinase 5): PMID 18316681
- MTARC1 (mitochondrial amidoxime reducing component 1): PMID 18316681
- MTARC2 (mitochondrial amidoxime reducing component 2): PMID 18316681
- MYO5B (myosin VB): PMID 18316681
- NOS1 (nitric oxide synthase 1): PMID 15542708
- NPY1R (neuropeptide Y receptor Y1): PMID 19566775
- NRG1 (neuregulin 1): PMID 18316681
- OPRM1 (opioid receptor mu 1): PMID 16402083
- PCOLCE2 (procollagen C-endopeptidase enhancer 2): PMID 18316681
- PDE4B (phosphodiesterase 4B): PMID 18316681
- PDE4D (phosphodiesterase 4D): PMID 18316681
- PDE6C (phosphodiesterase 6C): PMID 18316681
- PDYN (prodynorphin): PMID 16529859
- PICK1 (protein interacting with PRKCA 1): PMID 17606663
- PLAT (plasminogen activator, tissue type): PMID 15659235
- POU5F1 (POU class 5 homeobox 1): PMID 18316681
- PRDM2 (PR/SET domain 2): PMID 18316681
- PRKG1 (protein kinase cGMP-dependent 1): PMID 18316681
- PROKR2 (prokineticin receptor 2): PMID 20576534
- PSD3 (pleckstrin and Sec7 domain containing 3): PMID 18316681
- RALY (RALY heterogeneous nuclear ribonucleoprotein): PMID 18316681
- RAPGEF5 (Rap guanine nucleotide exchange factor 5): PMID 18316681
- RELA (RELA proto-oncogene, NF-kB subunit): PMID 19689456
- RGS17 (regulator of G protein signaling 17): PMID 18316681
- SERPINA5 (serpin family A member 5): PMID 18316681
- SGCZ (sarcoglycan zeta): PMID 18316681
- SH3RF3 (SH3 domain containing ring finger 3): PMID 18316681
- SLC6A3 (solute carrier family 6 member 3): PMID 12931138
- SLC6A4 (solute carrier family 6 member 4): PMID 19689456
- SLC6A9 (solute carrier family 6 member 9): PMID 17582620
- SMYD3 (SET and MYND domain containing 3): PMID 18316681
- SNCA (synuclein alpha): PMID 15542733, 32278788
- TRPM3 (transient receptor potential cation channel subfamily M member 3): PMID 18316681
- USP48 (ubiquitin specific peptidase 48): PMID 18316681
- ZNF385D (zinc finger protein 385D): PMID 18316681
- ZNF423 (zinc finger protein 423): PMID 18316681

Therapeutic target genes (1):
- HTR1B (5-hydroxytryptamine receptor 1B): PMID 10780831
